# CCAGGGC

Organism: Rattus norvegicus
Source: miEAA, miRBase Seed family mature

microRNAs (1):
- rno-miR-3594-5p
